lymphangioleiomyomatosis
Xenopus laevis, Alliance of Genome Resources disease annotations

A lung disease that is characterized by progressive cystic destruction of the lung and lymphatic abnormalities, frequently associated with renal angiomyolipomas.

Identifier: DOID:3319
Synonyms: LAM; lung lymphangioleiomyomatosis; lymphangioleiomyomatoses; lymphangiomyomatoses; lymphangiomyomatosis; pulmonary lymphangioleiomyomatosis
Parent terms: is a perivascular epithelioid cell tumor; is a lung disease; is a Lymphangiomyoma
Evidence codes: IEA electronic annotation

Associated genes (26):
- acss2.2.L (acyl-CoA synthetase short-chain family member 2, gene 2 L homeolog): marker via orthology, IEA based on ACSS2 (Hsa)
- acss2.2.S (acyl-CoA synthetase short-chain family member 2, gene 2 S homeolog): marker via orthology, IEA based on ACSS2 (Hsa)
- acss2.L (acyl-CoA synthetase short chain family member 2, gene 1 L homeolog): marker via orthology, IEA based on ACSS2 (Hsa)
- esr1.L (estrogen receptor 1 L homeolog): marker via orthology, IEA based on ESR1 (Hsa)
- esr1.S (estrogen receptor 1 S homeolog): marker via orthology, IEA based on ESR1 (Hsa)
- gapdh.L (glyceraldehyde-3-phosphate dehydrogenase L homeolog): marker via orthology, IEA based on GAPDH (Hsa)
- gapdh.S (glyceraldehyde-3-phosphate dehydrogenase S homeolog): marker via orthology, IEA based on GAPDH (Hsa)
- gls.L (glutaminase L homeolog): marker via orthology, IEA based on GLS (Hsa)
- gls.S (glutaminase S homeolog): marker via orthology, IEA based on GLS (Hsa)
- mmp9.2.L (matrix metallopeptidase 9 gene 2 L homeolog): marker via orthology, IEA based on MMP9 (Hsa)
- mmp9.2.S (matrix metallopeptidase 9 gene 2 S homeolog): marker via orthology, IEA based on MMP9 (Hsa)
- mmp9.S (matrix metallopeptidase 9 gene 1 S homeolog): marker via orthology, IEA based on MMP9 (Hsa)
- nos3.L (nitric oxide synthase 3 L homeolog): marker via orthology, IEA based on NOS3 (Hsa)
- rictor.L (RPTOR independent companion of MTOR, complex 2 L homeolog): marker via orthology, IEA based on RICTOR (Hsa)
- rictor.S (RPTOR independent companion of MTOR, complex 2 S homeolog): marker via orthology, IEA based on RICTOR (Hsa)
- slc16a1.L (solute carrier family 16 member 1 L homeolog): marker via orthology, IEA based on SLC16A1 (Hsa)
- slc16a1.S (solute carrier family 16 member 1 S homeolog): marker via orthology, IEA based on SLC16A1 (Hsa)
- srf.L (serum response factor L homeolog): implicated via orthology, IEA based on SRF (Hsa)
- srf.S (serum response factor S homeolog): implicated via orthology, IEA based on SRF (Hsa)
- stat1.L (signal transducer and activator of transcription 1 L homeolog): marker via orthology, IEA based on STAT1 (Hsa)
- stat1.S (signal transducer and activator of transcription 1 S homeolog): marker via orthology, IEA based on STAT1 (Hsa)
- stat3.L (signal transducer and activator of transcription 3 gene 1 L homeolog): marker via orthology, IEA based on STAT3 (Hsa)
- tsc1.L (TSC complex subunit 1 L homeolog): implicated via orthology, IEA based on TSC1 (Hsa)
- tsc1.S (TSC complex subunit 1 S homeolog): implicated via orthology, IEA based on TSC1 (Hsa)
- tsc2.L (TSC complex subunit 2 L homeolog): implicated via orthology, IEA based on TSC2 (Hsa)
- tsc2.S (TSC complex subunit 2 S homeolog): implicated via orthology, IEA based on TSC2 (Hsa)
